Gene list: GOBP_PROTEIN_MODIFICATION_BY_SMALL_PROTEIN_REMOVAL
Species: Mus musculus
Database: MSigDB 2026.2.Mm, GO biological process
Description: protein modification by small protein removal
Exact source: GO:0070646

Members (136):
- Abraxas2 (BRISC complex subunit)
- Atxn3 (ataxin 3)
- Bap1 (Brca1 associated protein 1)
- Brcc3 (BRCA1/BRCA2-containing complex, subunit 3)
- Brcc3dc (BRCA1/BRCA2-containing complex, subunit 3, domain containing)
- Cdc20 (cell division cycle 20)
- Cdk1 (cyclin dependent kinase 1)
- Cops2 (COP9 signalosome subunit 2)
- Cops3 (COP9 signalosome subunit 3)
- Cops4 (COP9 signalosome subunit 4)
- Cops5 (COP9 signalosome subunit 5)
- Cops6 (COP9 signalosome subunit 6)
- Cops7a (COP9 signalosome subunit 7A)
- Cops7b (COP9 signalosome subunit 7B)
- Cops8 (COP9 signalosome subunit 8)
- Crebbp (CREB binding protein)
- Cyld (CYLD lysine 63 deubiquitinase)
- Desi1 (desumoylating isopeptidase 1)
- Dnajb2 (DnaJ heat shock protein family (Hsp40) member B2)
- Fam170a (family with sequence similarity 170, member A)
- G3bp1 (G3BP stress granule assembly factor 1)
- Gps1 (G protein pathway suppressor 1)
- Hint1 (histidine triad nucleotide binding protein 1)
- Itch (itchy, E3 ubiquitin protein ligase)
- Josd1 (Josephin domain containing 1)
- Josd2 (Josephin domain containing 2)
- Kdf1 (keratinocyte differentiation factor 1)
- Mindy3 (MINDY lysine 48 deubiquitinase 3)
- Mindy4 (MINDY lysine 48 deubiquitinase 4)
- Nlrp4a (NLR family, pyrin domain containing 4A)
- Nlrp4b (NLR family, pyrin domain containing 4B)
- Nlrp4c (NLR family, pyrin domain containing 4C)
- Nlrp4e (NLR family, pyrin domain containing 4E)
- Nlrp4f (NLR family, pyrin domain containing 4F)
- Nop53 (NOP53 ribosome biogenesis factor)
- Otub1 (OTU domain, ubiquitin aldehyde binding 1)
- Otub2 (OTU domain, ubiquitin aldehyde binding 2)
- Otud1 (OTU domain containing 1)
- Otud3 (OTU domain containing 3)
- Otud4 (OTU domain containing 4)
- Otud5 (OTU domain containing 5)
- Otud6a (OTU domain containing 6A)
- Otud6b (OTU domain containing 6B)
- Otud7a (OTU domain containing 7A)
- Otud7b (OTU domain containing 7B)
- Otulin (OTU deubiquitinase with linear linkage specificity)
- Otulinl (OTU deubiquitinase with linear linkage specificity like)
- Park7 (Parkinson disease (autosomal recessive, early onset) 7)
- Psmd14 (proteasome (prosome, macropain) 26S subunit, non-ATPase, 14)
- Semp2l1 (SUMO/sentrin specific peptidase 2-like 1)
- Semp2l2a (SUMO/sentrin specific peptidase 2-like 2A)
- Semp2l2b (SUMO/sentrin specific peptidase 2-like 2B)
- Senp1 (SUMO1/sentrin specific peptidase 1)
- Senp2 (SUMO/sentrin specific peptidase 2)
- Senp3 (SUMO/sentrin specific peptidase 3)
- Senp5 (SUMO/sentrin specific peptidase 5)
- Senp6 (SUMO/sentrin specific peptidase 6)
- Senp7 (SUMO1/sentrin specific peptidase 7)
- Senp8 (SUMO peptidase family member, NEDD8 specific)
- Shmt2 (serine hydroxymethyltransferase 2 (mitochondrial))
- Spata2 (spermatogenesis associated 2)
- Src (src proto-oncogene, non-receptor tyrosine kinase)
- Srms (src-related kinase lacking C-terminal regulatory tyrosine and N-terminal myristylation sites)
- Stambp (STAM binding protein)
- Stambpl1 (STAM binding protein like 1)
- Tank (TRAF family member-associated Nf-kappa B activator)
- Tnfaip3 (tumor necrosis factor, alpha-induced protein 3)
- Tnip1 (TNFAIP3 interacting protein 1)
- Tor1a (torsin family 1, member A (torsin A))
- Trim14 (tripartite motif-containing 14)
- Trim21 (tripartite motif-containing 21)
- Ubxn1 (UBX domain protein 1)
- Uchl1 (ubiquitin carboxy-terminal hydrolase L1)
- Uchl3 (ubiquitin carboxyl-terminal esterase L3 (ubiquitin thiolesterase))
- Uchl4 (ubiquitin carboxyl-terminal esterase L4)
- Uchl5 (ubiquitin carboxyl-terminal esterase L5)
- Usp1 (ubiquitin specific peptidase 1)
- Usp10 (ubiquitin specific peptidase 10)
- Usp11 (ubiquitin specific peptidase 11)
- Usp12 (ubiquitin specific peptidase 12)
- Usp13 (ubiquitin specific peptidase 13 (isopeptidase T-3))
- Usp14 (ubiquitin specific peptidase 14)
- Usp15 (ubiquitin specific peptidase 15)
- Usp16 (ubiquitin specific peptidase 16)
- Usp17la (ubiquitin specific peptidase 17-like A)
- Usp17lb (ubiquitin specific peptidase 17-like B)
- Usp17lc (ubiquitin specific peptidase 17-like C)
- Usp17ld (ubiquitin specific peptidase 17-like D)
- Usp17le (ubiquitin specific peptidase 17-like E)
- Usp18 (ubiquitin specific peptidase 18)
- Usp19 (ubiquitin specific peptidase 19)
- Usp2 (ubiquitin specific peptidase 2)
- Usp20 (ubiquitin specific peptidase 20)
- Usp21 (ubiquitin specific peptidase 21)
- Usp22 (ubiquitin specific peptidase 22)
- Usp24 (ubiquitin specific peptidase 24)
- Usp25 (ubiquitin specific peptidase 25)
- Usp26 (ubiquitin specific peptidase 26)
- Usp27x (ubiquitin specific peptidase 27, X chromosome)
- Usp28 (ubiquitin specific peptidase 28)
- Usp29 (ubiquitin specific peptidase 29)
- Usp3 (ubiquitin specific peptidase 3)
- Usp30 (ubiquitin specific peptidase 30)
- Usp31 (ubiquitin specific peptidase 31)
- Usp32 (ubiquitin specific peptidase 32)
- Usp33 (ubiquitin specific peptidase 33)
- Usp34 (ubiquitin specific peptidase 34)
- Usp35 (ubiquitin specific peptidase 35)
- Usp36 (ubiquitin specific peptidase 36)
- Usp37 (ubiquitin specific peptidase 37)
- Usp38 (ubiquitin specific peptidase 38)
- Usp39 (ubiquitin specific peptidase 39)
- Usp4 (ubiquitin specific peptidase 4)
- Usp40 (ubiquitin specific peptidase 40)
- Usp42 (ubiquitin specific peptidase 42)
- Usp43 (ubiquitin specific peptidase 43)
- Usp44 (ubiquitin specific peptidase 44)
- Usp45 (ubiquitin specific petidase 45)
- Usp46 (ubiquitin specific peptidase 46)
- Usp47 (ubiquitin specific peptidase 47)
- Usp48 (ubiquitin specific peptidase 48)
- Usp49 (ubiquitin specific peptidase 49)
- Usp5 (ubiquitin specific peptidase 5 (isopeptidase T))
- Usp50 (ubiquitin specific peptidase 50)
- Usp51 (ubiquitin specific protease 51)
- Usp54 (ubiquitin specific peptidase 54)
- Usp7 (ubiquitin specific peptidase 7)
- Usp8 (ubiquitin specific peptidase 8)
- Usp9x (ubiquitin specific peptidase 9, X chromosome)
- Usp9y (ubiquitin specific peptidase 9, Y chromosome)
- Uspl1 (ubiquitin specific peptidase like 1)
- Vcp (valosin containing protein)
- Vcpip1 (valosin containing protein (p97)/p47 complex interacting protein 1)
- Yod1 (YOD1 deubiquitinase)
- Zc3h12a (zinc finger CCCH type containing 12A)
- Zranb1 (zinc finger, RAN-binding domain containing 1)
